complement component C1q complex binding
Rattus norvegicus, Gene Ontology annotations

Binding to a C1q complex, a component of the classical complement cascade.

Identifier: GO:0001849
Parent terms: is a opsonin binding; is a complement binding; is a protein-containing complex binding
Aspect: molecular function
Evidence codes: IBA biological aspect of ancestor; IDA direct assay; IEA electronic annotation; ISO sequence orthology

Genes annotated directly (10):
- Calr (calreticulin): enables, IEA; ISO
- Ptx3 (pentraxin 3): enables, ISO
- Megf10 (multiple EGF-like domains 10): enables, IEA; ISO
- C4b (complement C4B): enables, ISO
- Crp (C-reactive protein): enables, IBA; ISO
- C1qbp (complement C1q binding protein): enables, IDA PMID:9414106; IEA; ISO
- C4a (complement C4A (Rodgers blood group)): enables, ISO
- Apcs (amyloid P component, serum): enables, IBA; ISO
- Mptx1 (mucosal pentraxin 1): enables, IBA
- Cd93 (CD93 molecule): enables, IEA; ISO
